TCF3 (part 2 of 2)
Homo sapiens, Harmonizome dataset ChEA Transcription Factor Targets

transcription factor 3. This gene encodes a member of the E protein (class I) family of helix-loop-helix transcription factors. E proteins activate transcription by binding to regulatory E-box sequences on target genes as heterodimers or homodimers, and are inhibited by heterodimerization with inhibitor of DNA-binding (class IV) helix-loop-helix proteins. E proteins play a critical role in lymphopoiesis, and the encoded protein is required for B and T lymphocyte development. Deletion of this gene or diminished activity of the encoded protein may play a role in lymphoid malignancies. This gene is also involved in several chromosomal translocations that are associated with lymphoid malignancies including pre-B-cell acute lymphoblastic leukemia (t(1;19), with PBX1), childhood leukemia (t(19;19), with TFPT) and acute leukemia (t(12;19), with ZNF384). Alternatively spliced transcript variants encoding multiple isoforms have been observed for this gene, and a pseudogene of this gene is located on the short arm of chromosome 9. [provided by RefSeq, Sep 2011] (NCBI Entrez Gene Database, 6929)

Link: http://www.ncbi.nlm.nih.gov/gene/6929
Set type: transcription factor
Association: target gene-transcription factor associations from low-throughput or high-throughput transcription factor functional studies
Measurement: association by data aggregation

Genes, continued:
GRAMD2B, LRRC58, SLC35B4, SPATS2L, PCNX2, PHLDA3, NR4A3, MINK1, PRIMPOL, CSNK1E, ABCC12, OSBPL11, FEM1B, DPM1, FRMD4B, ACTN1, SLC26A5, TM9SF4, KCNH1, NPY, CBX3, CHPF, MFSD12, ZFYVE28, UBA52,
TMEM87B, UBALD2, SOCS3, PHLDB2, MOCOS, MTDH, PM20D2, MKKS, MECR, ZBED3, MOV10, AZI2, MAN1A1, FBLIM1, GRK4, NIT2, WDFY3, CTF1, BMERB1, UBTF, CDYL, CDKN1C, SMAD5, SETD5, GNAI1,
SCN5A, FOXA1, PORCN, DPPA2, THAP12, GATA6, CMKLR2, KCNH7, NEK2, NRARP, LRRC41, KIF3A, GPC4, AGPS, DIABLO, WDR5, KHDRBS1, M6PR, RNF144A, GTPBP1, SMAD7, RAB3IP, PELI2, ZFAND4, UACA,
GPAM, MEX3D, SATB2, LEFTY1, REEP3, VPS13A, EIF1, LAP3, PHACTR3, SNX15, RNF214, APH1A, TCF20, NANOS3, SH3KBP1, VAMP3, TNFAIP6, YLPM1, PTP4A2, OSR2, PALMD, RABGEF1, ANKRD35, CADM3, PIK3CD,
SMPD4, FASN, RAX, SBNO1, SPARC, POLR2M, PDE4A, HNRNPD, TRIM25, IFT140, SNTB2, TMUB1, STIMATE, B3GNT7, PLA2G1B, ZBTB33, PDCL2, NAP1L1, JOSD1, NOTCH2, EPHA1, HIRIP3, RNF170, SRF, KCTD12,
HEMGN, MTCP1, SEPHS1, MBLAC2, IFNGR2, ABLIM2, TMC6, GSK3B, SPRY1, RXFP4, AMOTL2, PRSS12, MRS2, HOXC6, ARFGEF2, PDRG1, DNAAF3, GLI2, TMC5, AGA, SNX17, MXD4, PCDHB1, TRIT1, H3C11,
ZFP36L1, FOXN2, E2F1, SEC61G, NRP2, NAV1, TBC1D9, AMIGO2, SAA3P, LAD1, HBEGF, CSPP1, OR6X1, ACBD4, TSLIG1, FGF4, CLEC12A, CACHD1, CFAP95, FSD1L, METTL15, ZHX3, LONRF1, LYSMD3, AMZ2,
EDN1, CACYBP, UBAP2, NR2E1, TRMT2A, GABRB3, TSPAN17, ASB1, RRN3, UBE2J1, PBX3, EMX2, GRIN2D, KHDC3L, PCCB, NXNL2, GBP5, TRAPPC6A, SRSF3, FOSL2, DAB1, ADAMTS8, ZBTB34, ARHGAP17, RGS7BP,
IGF2, CREBL2, SLX4IP, BCAR3, ARFGEF3, FZD8, ATXN7, SLC38A2, ATL2, PCDHGC5, DUSP14, HOXD12, TAS1R1, STYXL2, INSM1, CDH15, CD38, SPACA5, DOCK11, ADGRB1, RPS14, H4C1, ELOC, RUNX1, CHST2,
SKI, SLC3A2, AKT1, RAPGEF3, RALY, PKMYT1, NCBP1, PTGS1, ATOH8, H2BC11, RAD52, NEXMIF, SLTM, FGGY, NUDT19, LRRTM3, MLLT3, MDM2, NAIF1, EPM2A, RELB, KCNA3, TCERG1, NCOA7, STMN1,
NIN, FANCM, CBY1, H2BC6, HIGD1A, CASK, GDI2, MGAT4C, IRX1, KLHL7, PTPDC1, TMEM42, ADGRG5, FFAR4, USP10, SHC3, PRDX6, AGO2, MAPK8, SNRPN, MEIS1, WASL, GLS2, WNT11, SLC30A9,
PRAP1, CDK4, SUMO3, PIP4P1, ZMYND8, S100A10, FGF20, TCF3, PDE7A, DOCK5, MPLKIP, TCL1A, FMNL1, KRT40, NEUROD1, MAFB, SNX24, CNNM1, SUSD4, RASIP1, H2AC4, MSL1, SPRED1, SH3GL2, PPP2R2D,
DDI2, PDK4, EXT1, ADAP1, SMARCAL1, RPAP1, MAGED2, KRT12, NINJ2, ACSL6, PAFAH2, MRM1, TBC1D1, ANO6, DGKB, ACTN4, POT1, HERPUD2, NOL9, TCEA3, CDH3, CXCL12, GNAI2, DTNB, DLK1,
CDK2AP1, PCM1, MCM2, FAM13C, SAA4, ALCAM, FAM110D, BRDT, QKI, TOP3A, LRRC2, FOXP4, TCEANC2, RIMS2, MSX1, ITGB6, GSX2, OXCT1, HOXB2, MAD1L1, BARHL2, REG3G, KLHL21, TICAM2, HIF1A,
PDLIM3, RPL17, CNTFR, SLC1A5, ERBB4, CCDC47, ZNRF2, MNT, EEIG1, OPN1SW, KCNK1, B3GNT4, TMEM185A, CNOT11, TEX14, BTG1, ZNF398, MEGF9, GPATCH1, FLYWCH2, STAT4, FIP1L1, NUCKS1, INHBB, HNRNPL,
ACP5, GOLPH3, IGFBP2, RPS23, UBE2F, LYRM1, NQO2, ESRP1, CREB3L1, GNB1, CORT, PLEKHA7, ASTN1, CRYZL1, CIC, GTPBP6, CLMB, LRRN4, NOAZFP, SPRY2, TMEM53, SGF29, ADGRE5, BMP2K, PCDHGA12,
AKAP19, COBL, EEF2K, NKX6-1, PPCDC, CSN3, SLC9A9, MTA3, CDK16, GPR50, CAPZB, BCAT1, ZNF219, CUEDC2, SIPA1L1, MSX2, OOEP, FLACC1, H2BC21, TUBG2, PLA2G10, ACVR1, H1-5, MPP2, ATG10,
TRMT9B, L1TD1, MORC3, WNT4, REV3L, SLC38A10, NKX2-2, ADAM17, DECR1, SLC5A1, COX20, SEC63, OLFML2A, SAP30, ICMT, NRSN1, ADRB1, SLC25A20, CRB3, BTN2A2, RNF220, SNRNP70, TNK2, CCND1, SAXO6,
GLUD1, SPTLC3, PPP3CC, ADCY3, GBP1, FUNDC1, HS6ST2, ATP13A2, NLRC4, FGFR2, CORO6, GIT2, FST, CCDC137, TMEM9, MBOAT1, PLAU, VIM, MYO3B, ZFR2, TRIL, RNF44, INAVA, RIF1, NFKBIA,
DPF3, KNCN, AGTRAP, LHFPL5, PPIC, MAP4K4, TM2D3, FAAH, SRSF6, UPP2, AXIN2, GPS1, RAB11FIP2, TANC1, KIF21B, SALL4, ALMS1, HNRNPR, CCDC85A, DAPP1, ABHD5, CCDC187, HENMT1, DKK4, BFSP1,
P4HTM, CITED1, IFITM1, FOXL2, EPC1, CCDC102A, GJB2, IHH, CERS6, SFT2D2, MLLT11, DUSP8, DNAH8, PKD1, CCR9, EIF1AX, LNPK, KLHL34, BCAN, COMMD3, SESTD1, GPKOW, AARS2, TRPM1, SIGLEC8,
IL10, CLPTM1L, METTL9, RXRG, IL20RA, SPSB2, NCAM1, DNMT3A, SET, CD200R1, IFITM2, ECPAS, LRCH4, SUFU, SLC45A3, SYNM, CTIF, TXNRD3, FOLH1, TCEA1, B4GALT1, PALS2, TOLLIP, GSE1, IPMK,
SHCBP1L, CPZ, LSM10, MARCKS, RHEBL1, GRIP1, TRIM40, FAM241B, PGP, MYRIP, HPS3, NKX2-8, ARHGAP8, NR1I3, LRP11, YIPF5, TENT2, SFRP1, FOXO3, SOX13, CALY, DDAH1, TLE3, SEH1L, PANK4,
ZNF622, MAP1S, ZC3H11A, BRSK1, ZNF346, ADAM23, NHSL3, NIPSNAP2, VPS37A, ATXN2, PPP1R9A, TVP23B, TOR2A, RFX3, CD63, GJC1, FIGNL1, DECR2, SCD5, ENDOD1, ANKS6, FHIP2A, RTP4, LY6E, EXT2,
PBK, ODR4, NEDD9, STAM, ZNF148, TBC1D13, DRC8, ZNF382, COQ10A, HOXC5, S100A11, TNRC18, PDSS1, LASP1, PHACTR1, USP3, CPD, MAP10, SHLD2, PWWP2B, TBC1D15, MAP2K1, SHC4, UBXN2A, TP53,
SNURF, PPIP5K1, PSAT1, RADIL, SMIM5, FUBP3, PCOLCE2, BCL2L11, AQR, EVA1B, UBA2, WRAP73, DBF4, TNFRSF1B, STK35, PRKAA1, C11orf87, MTMR12, SRPK1, DACT2, RUSC2, IRF2BPL, TMEM253, LPGAT1, FNDC3A,
ZNF174, ELL2, LBX1, ITPR1, UBB, BTBD9, H3C4, M1AP, BOLA3, KIF13A, NEURL1B, OTOP1, SMARCA2, EMB, PLTP, ZFP42, ZNF467, PCDHGA11, CHD3, CRIPTO, LARP7, MYD88, KLHDC8A, EIF4E1B, PDE8B,
LRP1, KSR1, SGPP1, SLC15A1, SDHA, GNAZ, SINHCAF, VCAN, NUDT4, RPS4X, TGM2, DCAF12, CALM1, MFN2, DSE, LEMD1, OLIG2, GLT1D1, AIFM3, USP15, SCFD2, OTUD7B, ARMH1, CHMP5, ETFBKMT,
MAP3K14, CHD2, P3H2, CACNA2D1, ZBTB7B, FARP1, ZCCHC14, TMEM158, PIM1, YPEL5, MTF2, CCT7, NFIB, PTK7, SEZ6, VEGFC, CHD1L, CABP7, FBXL14, MTNR1A, ATP10A, JAM3, CASD1, KDELR2, MAFA,
DLK2, CAMK2N1, SDCBP2, TENM4, MAP7, YWHAQ, RNF138, GALNT11, CORO2B, CARS1, SLC25A13, MTRF1L, PAG1, OXR1, LDB1, PITX2, VANGL1, TMEM67, IFNA4, RAN, SLC25A23, SLC25A4, WEE1, CDC42, TUBB2B,
ZFHX2, LONRF2, HNRNPAB, ACOT13, RMND5A, JARID2, SLC16A12, FGF5, CLEC11A, TTC39C, LBR, RNF126, LRRC36, PRCP, APRT, OSTF1, UTP25, HSD17B11, POFUT3, BOD1, ACCSL, GADD45A, SMYD2, CADM1, PDGFC,
CCNJL, POLR1F, PEX6, CLDN6, ACOT2, SLX9, MED17, PNRC1, EMC10, SOX12, WASF1, PMP2, LDAF1, SNX18, NEURL1, SREBF2, PYCR1, APOBEC1, MED19, GJB3, L3MBTL2, ITGA6, PIPOX, RNF144B, CRIP2,
DHX38, BMPR1B, CEMIP2, ANKRD13C, SETX, TLX1, SLC39A2, BAIAP2L1, USP13, TAGLN3, MRTFA, HSPB1, CYB5R4, B3GAT1, GPX3, SLC15A4, TRIM16, PUS10, MEAF6, SELENOV, PPP2R2B, GPA33, HES5, PIK3IP1, PCDHGC3,
UPP1, RMND5B, PSD3, USP9X, MAP4K3, BANP, CLDN19, MOBP, MCF2L, HSD17B14, PRG1, TWSG1, REV1, FUBP1, LPP, TANK, PARP1, LIMCH1, TPRA1, GNA14, DCLK1, WWC2, FNDC11, FEM1C, RNF32,
FBXO22, CNST, MDK, OSBPL3, KLF8, RNF145, PDLIM1, PLXNA1, SPTBN1, SLC25A27, HOXA3, RCC1L, FKRP, ZFP1, RCC2, SKAP2, SNX5, RNF182, ATCAY, BAIAP2, FXR1, GPC3, PDE5A, ADAM15, EPB41L3,
PFKP, PTPRG, POU4F1, RGMA, HOXB13, NECTIN1, PAX7, EHF, CLCN2, CRTAC1, CYP4F3, RFFL, NID2, RFC5, EPHB4, NKX2-1, ZFHX3, ID3, CRISPLD1, KLHL13, BNIP3L, STMN3, PLEKHO1, ERAS, TRAPPC9,
DACH1, ZFC3H1, AQP11, IL1R1, NHLH2, INSL5, HOATZ, SUN2, H3C3, HYAL3, TSPAN15, IGSF21, ZBTB7A, ZFAND5, PEAK1, GPSM1, TAF8, AHCTF1, LOC101929327, MEF2C, BRCA1, DNMT3B, ETV4, CAMKV, UCHL1,
NSL1, CNGA4, CALCA, CCT8, ESRP2, OSTM1, UBR5, SLCO5A1, EPN2, TRH, DCLK2, TESC, CDK12, GRIK4, RCN1, THOC6, GPR19, BMPER, CTDP1, MOSPD3, LMNB2, OCRL, SNAPC3, FRS2, ENAH,
CD300LD, OR2H2, HEATR5A, ATP6V1F, IL6ST, IRGM, PALM2AKAP2, H2AC15, HCK, TFPI, HTR7, ZBTB17, GLRX2, TEX36, PAX2, ASXL1, MGAT4A, GTF3C3, POMP, TMC7, KRT23, UFM1, UBL5, NKAIN4, RPS8,
PIK3C2A, TLNRD1, NDUFB4, PRDM14, CRELD1, ZMAT5, ANKRD52, PTPN2, TSHZ2, UTS2R, SPATS1, ANXA7, TOP2B, MREG, GALNT4, AMD1P2, LYPLA1, CTNNB1, CLTC, ZBTB37, GOLGA7B, SH3TC1, GALR3, KCTD10, YPEL2,
LRRC45, LY6G6D, PRRC2B, HLF, RPS26, SKIDA1, PCYOX1L, UTP18, GSN, SCGB3A1, LIN28A, RCOR2, SLC35F2, RAD54L2, KRCC1, TGFBR1, BMP7, INVS, LRRC8C, HEY1, CYP2S1, SRSF7, C18orf32, ATF1, ADO,
ASTE1, DBNDD2, TBC1D25, HOPX, FABP3, TMEM60, BCOR, EOMES, QTMAN, RPL23A, ACAP3, NKX3-2, MORF4L1, NOG, BRSK2, GRM6, BCL6, AGTPBP1, CTBP2, NTSR2, PCDHGA9, CD2, DMXL1, PDE4DIP, SERPINB1,
ONECUT3, FAM185A, ADAM19, SLC25A10, ZNF593, GSTA4, TRIB2, PITPNA, ADH7, FHOD3, MAPKAP1, TRIM2, MYBPH, TRIM36, FUT9, BCL7A, PRR13, RLF, SLC2A1, UBE2D1, NT5E, PLLP, AMT, SYPL2, RRAGD,
PROS1, FKBP1A, PCDHGB3, ERP44, HTATIP2, NAA35, PTGER2, P4HA3, MSH6, H1-2, ZDHHC14, NES, ZNF704, HAX1, STK39, LMO3, UPK1B, BARD1, ZEB2, OTX1, ZFPM2, HNRNPDL, WDR33, PDGFRL, CHST15,
RFXAP, KCTD6, COPB1, PRX, TMEM59, SF3B1, RRM2B, SMIM12, CSF1, ROBO1, CLEC2D, PPME1, MOG, PRDM6, PHF23, IGFBPL1, KRAS, KRT82, OPRD1, ZNFX1, DOK2, HMG20B, SETD7, P2RY12, PLD5,
SLC9A8, MAP3K5, ANKRD1, DLL4, PPFIA3, NHERF2, RELL1, PKM, PRKACA, C9orf152, KCNMB2, ST8SIA1, C1QTNF9, CHEK2, GPBP1, EVC2, KATNAL2, ADCY5, RAI14, UNC13D, ZNF208, NSD3, CLDN4, TEX264, FRAT2,
RREB1, USP44, KIRREL3, PDPN, HOXB6, DCTN2, ARL5C, STRA6, CKAP2L, TIPARP, SRMS, UBFD1, GAD2, SLITRK5, ZCCHC13, CCDC127, AVPI1, FOXO6, BUB1, COIL, CDK19, DEPTOR, SSBP3, BMF, SH3RF3,
POP5, GRAMD1A, TRAK1, WLS, DPPA4, LARGE1, POU2F3, SEMA6A, MYCN, GNG13, SGK1, ARRDC5, CNOT10, CAPN7, ZNF524, CSMD1, SRCIN1, H4C2, NELL2, ZBED5, ACTR3B, SLC5A6, ADRA2A, SCMH1, RALGDS,
EPHX2, PODXL, CORO1C, GCNT2, KRTAP13-1, ERBIN, USP5, PDK1, GEN1, H2BC3, ROR1, FDX1, ELAVL2, SLC29A4, UBE2H, GPRC5B, PLEKHA1, CLOCK, CPED1, IFITM5, CBX7, EYA3, CHCHD7, EML4, FOXN3,
LRIG1, DVL2, TMEM132D, SATB1, FOXB1, EPC2, BARHL1, RAB38, CGA, UBXN10, IRX4, FGD5, GRAP2, CDK5RAP2, ATXN7L3, UBE2E1, MTF1, ANKRD11, LPCAT4, CFP, UROS, RAP1B, PLCG2, SLCO2A1, UNC5C,
HOXC11, TRIM31, TNRC6C, BNIP2, LPAR6, FGF17, WHAMM, FAM133B, SEMA7A, HSD17B10, DNAJA2, SCRIB, SLC12A2, ZNF22, PPP1R15B, FGFBP1, SMAD1, SPMIP3, LEKR1, NAE1, CYP39A1, RASAL2, NIPAL1, DUSP12, RAP1GDS1,
KCNC1, ANKRD9, IL1A, CIRBP, AP3B2, RHOB, SHROOM3, COX6B2, ZC3H14, SUPV3L1, GFPT2, GNA13, ARL15, CDIN1, PRRG4, FGF9, USP28, VEGFB, FOXE3, MFGE8, LAMA1, PABPC1, LTBP4, HEXIM2, PITPNC1,
TMEM52B, SOX2, ZNF202, RDX, TM9SF3, ARHGAP28, CPA2, NEUROG1, LNPEP, LAMC3, RAB43, SP5, SLC6A6, RBM12B, SLC25A14, MED26, SMAD2, PPP1R3F, MACO1, EID2, BACH2, PRKN, CAPRIN1, FLNB, IRX2,
CDX2, DTNA, WASHC4, HNRNPU, F2RL1, MED25, NPTXR, JADE1, ADCY8, SNAPC2, SRRM4, COBLL1, EIF2B4, ZC3HAV1, NUDT1, AACS, DLC1, SYVN1, POM121, PP2D1, AGFG2, ACVR2A, PTGES3, ZC3HAV1L, MYO5A,
KIFC1, SLC29A1, MOB4, H2BC17, TMEM63A, CAPN15, PTH2, NCEH1, EZH2, TPBG, YWHAG, SLC7A9, TTF1, RLIM, RAC3, STAT1, COMP, PPM1L, SELENOH, ZRANB3, RGMB, PCDH8, STMN2, MESD, HOXD10,
PANK1, CTXN1, ARHGAP24, GEMIN7, DGCR2, SPAG9, TM2D2, SMC3, MXI1, MAN1C1, HAS3, RBPMS2, CLDN3, HHAT, LRRC28, NIBAN1, SMG7, TNFRSF19, CEBPA, DRAM1, MIB1, GCLC, ELMO1, ADGRB2, HOXB4,
PNP, SLC25A21, KCNQ2, MON2, SCN3A, CHM, HOXD9, B4GALT6, LMNB1, UCMA, IGF2BP1, EFNA5, ZNF518A, TRIM62, SLC24A4, SPPL3, NDNF, G6PC2, SLC46A3, TLL2, PDCD4, OCIAD2, DROSHA, NTN1, ANKRD34B,
RFX4, SETD1B, CDC50B, HSPD1, VRTN, AGER, USP25, LIME1, STK38, HOXC9, GRIA4, PARD6B, GDF3, NDUFA13, LMX1B, ANP32A, TFAP2C, GTF2E2, FGF18, CGNL1, CDK5R2, MAP4K5, EED, TSKU, ZNF512,
CSK, PDIK1L, CPNE9, SUSD6, CLK1, SLC41A2, EPHA3, REEP1, F13B, ACTR1A, RAF1, KLF9, PCYT1B, ONECUT1, GLI1, RBBP7, EPB41L1, NFE2L2, MTHFD1L, RMI2, TMEM203, GCLM, GRIA2, NR5A2, CLIP3,
C1QA, TWF2, PUF60, DRG1, GPT2, TRIM66, TBX3, RANBP9, CBFB, PIGA, MAPK9, MACIR, VWA2, P2RX4, AURKA, HS3ST6, RALGPS2, CRTAP, KCNJ9, PAN2, HSCB, TSNAXIP1, RBBP4, KLF5, ETV5,
MARK1, PKN2, SEMA6C, NKX1-2, NRF1, NAP1L4, FGD1, UPK1A, TRIM26, PNPLA3, WNT1, ZBTB38, LHX4, SLC25A51, MAPK6, PURA, TMEM64, DDX17, BICRA, SLC25A40, VPS11, GTF2F2, NAPRT, EMC8, SMTNL2,
SFXN1, TKTL2, AP1S1, HOXD3, LRP1B, EFHB, WAC, HOXB1, IL6R, FNDC4, CREB3, RCAN2, GRM8, SOX30, RANBP1, MAML1, NEO1, MCL1, TGFBI, PLEKHJ1, RIMOC1, PKP4, YAF2, EPOP, RGS17,
IRX5, HRK, ADNP, HOXA7, ZBTB45, TRIAP1, DONSON, ADRA1A, SMG1, SKA2, IAPP, DNAJC27, UQCR10, CSNK2A1, CRP, UNC5B, GPR176, FNDC9, UBE3A, GPR26, HASPIN, H2AC20, SYNGR1, DUSP10, PRMT8,
PRKCA, EGLN3, CCDC106, FAM107B, FBRSL1, FOXH1, GSTM3, SOX4, SORBS1, PPP6R3, SLC39A8, GPR150, DARS2, ZIC4, SLC22A7, QRFPR, PLXNA2, RPL29, TCTA, CNGA1, SULF1, RPS6KA5, CALD1, SCOC, G2E3,
PTGFRN, RANBP2, FOXF2, SLC7A3, RHOF, RAB4A, CCNC, PIP5K1A, CDCA4, ZNF205, MDFIC, TRIM8, HOXA9, TBX20, MLH3, GPD2, DCLRE1B, IGFBP3, AGAP3, PDE8A, NCAPD2, CCDC38, SPECC1L, SP9, TAPT1,
ZIC5, FGD4, ACP6, IGF2BP2, MAX, CCN2, HEXA, MED13L, RPL26, MED7, PRSS16, TMEM170A, PATJ, FAM168A, NXPH3, FNDC1, C1QL2, C22orf15, ZNF142, NKIRAS2, DUSP6, FHIP1B, ENPP3, PIK3C2G, LRPAP1,
C14orf119, BMP4, TUBA1A, TCAP, NAB2, SBK1, CNN3, FZD2, HK1, MAP6, RANBP10, TRIM39, XBP1, CDC42EP4, SLC6A15, NOTUM, C1GALT1, IDO2, CLDN14, KLHL5, ZDHHC23, MFSD6, CCDC158, MCAM, CDK11B,
PTPN12, PRTG, TNIP1, IST1, SESN2, SLC9A2, DNAJB6, SOX11, MIMS1, ATP8A1, KRT9, HECTD3, THBS2, SLC23A2, GTF2A1, MESP2, CNIH1, TBL1X, CNKSR3, TMSB4X, ALDH2, CDH13, WDR82, ZBTB16, AGPAT1,
SP3, TMEM123, LLGL2, SMC6, SAMTOR, HDLBP, JADE2, FZD1, ETV6, CYSLTR1, SERPINC1, RAB6A, PLCL2, NTMT1, FAM110B, CADPS2, TCIM
